GO0035748 myelin sheath abaxonal region
Rattus norvegicus, miEAA, miRWalk GO mature

microRNAs (2):
- rno-miR-124-3p
- rno-miR-29b-3p
